TES
Homo sapiens, miEAA, NPInter mature

microRNAs (102):
- hsa-miR-381-3p
- hsa-miR-4278
- hsa-miR-195-3p
- hsa-miR-1207-3p
- hsa-miR-2054
- hsa-miR-3153
- hsa-miR-340-3p
- hsa-miR-30e-3p
- hsa-miR-93-3p
- hsa-miR-548d-3p
- hsa-miR-1298-5p
- hsa-miR-1225-3p
- hsa-miR-106b-3p
- hsa-miR-643
- hsa-miR-590-3p
- hsa-miR-1914-3p
- hsa-miR-519b-3p
- hsa-miR-181b-5p
- hsa-miR-32-3p
- hsa-miR-3148
- hsa-miR-580-3p
- hsa-miR-34c-3p
- hsa-miR-376a-3p
- hsa-miR-330-3p
- hsa-miR-376b-3p
- hsa-miR-889-3p
- hsa-miR-3184-5p
- hsa-miR-3666
- hsa-miR-17-3p
- hsa-miR-520d-3p
- hsa-miR-181d-5p
- hsa-miR-519a-3p
- hsa-miR-593-3p
- hsa-miR-526b-3p
- hsa-miR-423-3p
- hsa-miR-520h
- hsa-miR-466
- hsa-miR-519c-3p
- hsa-miR-625-3p
- hsa-miR-4276
- hsa-miR-548t-5p
- hsa-miR-200a-3p
- hsa-miR-802
- hsa-miR-497-3p
- hsa-miR-300
- hsa-miR-548c-3p
- hsa-miR-1296-5p
- hsa-miR-664a-3p
- hsa-miR-708-3p
- hsa-miR-181c-3p
- hsa-miR-3119
- hsa-miR-216b-5p
- hsa-miR-449c-3p
- hsa-miR-147a
- hsa-miR-2052
- hsa-miR-9-3p
- hsa-miR-579-3p
- hsa-miR-4328
- hsa-miR-130a-3p
- hsa-miR-4280
- hsa-miR-208a-3p
- hsa-miR-1284
- hsa-miR-223-3p
- hsa-miR-3074-3p
- hsa-miR-4262
- hsa-miR-519d-3p
- hsa-miR-106a-3p
- hsa-miR-548x-3p
- hsa-miR-3133
- hsa-miR-323a-3p
- hsa-miR-488-3p
- hsa-miR-181a-3p
- hsa-miR-127-3p
- hsa-miR-20a-3p
- hsa-miR-153-3p
- hsa-miR-130b-3p
- hsa-miR-208b-3p
- hsa-miR-4295
- hsa-miR-142-3p
- hsa-miR-335-3p
- hsa-miR-302c-3p
- hsa-miR-20b-3p
- hsa-miR-16-1-3p
- hsa-miR-1275
- hsa-miR-591
- hsa-miR-301a-3p
- hsa-miR-2909
- hsa-miR-144-3p
- hsa-miR-186-3p
- hsa-miR-326
- hsa-miR-136-3p
- hsa-miR-454-3p
- hsa-miR-34b-3p
- hsa-miR-524-3p
- hsa-miR-892a
- hsa-miR-16-2-3p
- hsa-miR-301b-3p
- hsa-miR-30d-3p
- hsa-miR-587
- hsa-miR-520g-3p
- hsa-miR-382-3p
- hsa-miR-595
